Therapeutic Target Database, successful target

Drugs by highest clinical status
Approved: Aminophylline (inhibitor); Anagrelide (inhibitor); Cilostazol (inhibitor); Enoximone (inhibitor); VESNARINONE (inhibitor)
Phase 2: BEMORADAN (inhibitor)
Discontinued in Phase 2: CI-930 (inhibitor)
Discontinued in Phase 1: EMD-53998 (inhibitor)
Terminated: LAS-31180 (modulator); BMY-20844 (inhibitor); IMAZODAN (inhibitor)
Investigative: TETRAHYDROBENXIMIDAZOLE (inhibitor); 8-Methyl-1,3-dihydro-imidazo[4,5-b]quinolin-2-one (inhibitor); 2-morpholino-7-(2-phenylethynyl)-4H-chromen-4-one (inhibitor); 6-Imidazol-1-yl-3,4-dihydro-1H-quinolin-2-one (inhibitor); 7-Methyl-1,3-dihydro-imidazo[4,5-b]quinolin-2-one (inhibitor); BENZOYLENUREA (inhibitor); 8-methyl-2-morpholino-7-phenyl-4H-chromen-4-one (inhibitor); 1,3,9,9a-Tetrahydro-imidazo[4,5-b]quinolin-2-one (inhibitor); 8-methyl-2-morpholino-7-phenoxy-4H-chromen-4-one (inhibitor); 8-Chloro-1,3-dihydro-imidazo[4,5-b]quinolin-2-one (inhibitor); 7-Fluoro-1,3-dihydro-imidazo[4,5-b]quinolin-2-one (inhibitor); 7-Ethoxy-1,3-dihydro-imidazo[4,5-b]quinolin-2-one (inhibitor); 7-Iodo-1,5-dihydro-imidazo[2,1-b]quinazolin-2-one (inhibitor); 5-Methyl-1,3-dihydro-imidazo[4,5-b]quinolin-2-one (inhibitor); 2-morpholino-7-phenyl-4H-chromen-4-one (inhibitor); 1,3-Dihydro-imidazo[4,5-b]quinolin-2-one (inhibitor); 7-Chloro-1,3-dihydro-imidazo[4,5-b]quinolin-2-one (inhibitor); 1,3-Dihydro-naphtho[2,3-d]imidazol-2-one (inhibitor); 1,5-Dihydro-imidazo[2,1-b]quinazolin-2-one (inhibitor); 6-(2-Imidazol-1-yl-vinyl)-1H-quinolin-2-one (inhibitor); 6-Pyridin-3-yl-3,4-dihydro-1H-quinolin-2-one (inhibitor); 2-Morpholin-4-yl-8-phenylethynyl-chromen-4-one (inhibitor); SOPHOFLAVESCENOL (inhibitor); KURARINOL (inhibitor); KURAIDIN (inhibitor); isobutylmethylxanthine (inhibitor)

Function: Cyclic nucleotide phosphodiesterase with a dual-specificity for the second messengers cAMP and cGMP, which are key regulators of many important physiological processes.
EC number: EC 3.1.4.17
Class: Phosphoric diester hydrolase
Synonyms: cGMP-inhibited 3',5'-cyclic phosphodiesterase A; Phosphodiesterase  3A; Cyclic GMP-inhibited phosphodiesterase A; Cyclic GMP inhibited phosphodiesterase A; CGI-PDE A
Gene: PDE3A
Target: Phosphodiesterase 3A (PDE3A)
